Gene list: NR5A1 (mouse)
Species: Mus musculus
Database: Enrichr library TRANSFAC and JASPAR PWMs
Set type: genes with a predicted binding motif of a transcription factor near the promoter
Resource: http://jaspar.genereg.net/html/DOWNLOAD/

Genes (1020):
1700034J05Rik, 1700102P08Rik, 1810055G02Rik, 2510039O18Rik, 2610524H06Rik, 4833420G17Rik, 4921504E06Rik, 4930503B20Rik, 4930522H14Rik, 4931429L15Rik, 4933411K16Rik, Marchf8, Aadac, Aar2, Abcb1a, Abcc10, Abhd12, Abhd8, ABPA, Abr, Abt1, Acad11, Acad12, Acan, Acly,
Acot7, Acp3, Acp4, Acp6, Acsm5, Actbl2, Actl10, Actrt2, Adamts6, Adcy4, Add3, Adgrf3, Adgrg5, Aebp1, Aebp2, Aff4, Agbl1, Ahsg, AI464131, Aip, Akap12, Akr1b7, Akr1d1, Akr7a5, Akt2,
Aldh1a3, Aldh1l1, Alg1, Alk, Alox15, Alyreffm5, Alyreffm7, Alyreffm8, Amz1, Ankrd17, Ankrd35, Ankrd40, Ankrd50, Ankrd7, Anln, Antkmt, Aoc1l1, Apbb2, Apobec3, Apoc1, Aqp3, Aqp8, Arfrp1, Arhgap18, Arhgap25,
Arhgef37, Arhgef6, Arid5a, Arl14, Arl14ep, Armc8, Armcx4, Arnt, Arpp21, Arrdc4, Arrdc5, Art3, Asah2, Asb2, Ascc2, Ash1l, Asns, Asphd1, Asz1, Atad2b, Atoh8, Atp23, Atp2a3, Atp6v0c, Atp6v1d,
Atp9a, AU015228, Aunip, Aven, Axin1, Axl, Azin1, B2m, B3gnt3, B4galnt3, Baat, Babam2, BC030336, BC032203, BC046331, BC048546, BC048609, BC061212, BC061237, BC117090, Bcat1, Bcl2l14, Bkgd, Bmp3, Bpifa3,
Bpifb2, Brd1, Brd8, Brwd3, Btbd2, Btnl1, Bzw1, C1qb, C1qtnf2, C1qtnf5, C3ar1, C87977, Cabp4, Hpca, Cadm4, Calr3, Camk1, Cand2, Capn9, Carmil2, Cask, Catsper1, Catsperz, Cbx6, Ccdc24,
Ccdc82, Ccl6, Ccnh, Ccnl1, Ccp110, Ccr6, Cct6a, Cct7, Cd22, Cd300lf, Cd3d, Cd3g, Cd72, Cd74, Cdh12, Cdh19, Cdhr1, Cdhr5, Cdkn1a, Cdkn3, Ceacam19, Cep152, Ces1c, Cfap221, Cfap77,
Chchd6, Chct1, Chek1, Chlsn, Chrnb2, Chst10, Cideb, Clca1, Clcn6, Clcnkb, Clec4a2, Clic3, Clip3, Cmas, Cmc1, Cmpk1, Cndp2, Cntnap5c, Cntrl, Cog4, Cog8, Col13a1, Col20a1, Col4a2, Col4a3,
Col9a2, Colgalt2, Coro6, Cox6a2, Cox8b, Cpa4, Cpe, Cpne7, Cpt1b, Cpt1c, Cpxm2, Crip2, Crlf2, Crocc, Crtac1, Cry2, Csmd1, Csnk1a1, Csta2, Ct55, Ctdsp2, Cth, Ctrb1, Cxcl5, Cyp11a1,
Cyp21a1, Cyp26c1, Cyp2c29, Cyp2d34, Cyp46a1, Cypt1, CYPT7, CYPT8, Cyth1, Cytl1, D630003M21Rik, Dach2, Dapp1, Dcaf4, Ddhd2, Ddx21, Ddx41, Ddx43, Ddx47, Defb19, Defb2, Defb23, Dennd10, Dgkh, Dgkz,
Dhrs7b, Dhx30, Dmbx1, Dmrta1, Dnajb6, Dnajc16, Dnajc2, Dnajc5g, Dock11, Dok4, Dph1, Dram1, Drc7, Drd3, Dsc2, Dsp, Dtx2, Dus4l, Dusp1, Dusp26, Dusp3, Dync1li1, Dynlt2b, Dynlt5, E2f6,
Ecscr, Eddm3b, Edf1, Efcc1, Ehd1, Ehd3, Eif2s1, Eif5a, Eipr1, Elane, Elmod2, Eloa, Elof1, Eml1, Eml3, Enpp1, Enpp3, Eola1, Epas1, Ephb4, Eprs1, Erap1, Ergic3, Espl1, Esrrg,
Etv3, Evc, Evc2, Exoc6, Extl1, Extl2, F11r, F7, Faah, Fam110d, Fam114a2, Fam117b, Fam120a, Fam131b, Fam174b, Fam178b, Fam240a, Fam3d, Fam98a, Fancg, Fank1, Farsa, Fastkd3, Fbln1, Fbln2,
Fbxl12, Fbxl18, Fbxo10, Fbxo38, Fbxo47, Fbxw17, Fcgr1, Fcgr4, Ffar2, Fgf2, Fgf3, Fgf6, Fhl3, Figla, Fimp1, Fis1, Flcn, Fmnl1, Fndc4, Foxd1, Foxd4, Foxk1, Foxl2, Foxn1, Fpgt,
Frem2, Fshb, Fshr, Ftl1, Fxyd2, Fxyd6, Fzr1, Gabbr1, Gak, Galnt9, Galntl5, Gar1, Garnl3, Gas6, Gcdh, Gdf3, Gipc3, Gjb2, Gjb6, Gkn1, Glrx2, Cycs, Gm1123, Gm12695, Gm13040,
Gm13043, Gm13057, Gm4987, Gm5113, Gm5124, Gm5780, Gm5901, Gm8817, Gm904, Gmfg, Gmnc, Gng5, Gnl2, Gnrhr, Gosr1, Gpbp1l1, Gpr137, Gpr146, Gpr19, Gpr65, Gprin2, Gpt2, Grik2, Grina, Grm4,
Gsdme, Gss, Gsta3, Gtsf1, H2-M2, H2-Q7, H2-Q9, H2ac21, Hacl2, Hao2, Hbb-bs, Hcst, Helb, Hemgn, Hephl1, Hgfac, Hmgcs2, Hmx3, Hnrnph2, Hook2, Hoxa9, Hoxb2, Hrh1, Hsd17b7, Hsd17b8,
Hspb8, Htatip2, Htr2b, Hyal4, Icam5, Ifi213, Ifi27, Igll1, Iglon5, Ihh, Ikbkg, Il12a, Il18bp, Il1r2, Il1rapl2, Il20ra, Il27, Insl3, Ints15, Iqcf1, Irak2, Irf2bp1, Jagn1, Jrkl, Kat2b,
Katnip, Kbtbd12, Kcnd2, Kcnf1, Kcnk7, Kdg4, Kdm3b, Kdm5a, Kirrel2, Klc3, Klf8, Klhl23, Klhl40, Klk15, Klk5, Knstrn, Krit1, Krt31, Krt77, Krt83, Krt85, Krtap10-10, Krtap13-1, Krtap2-20, Krtap2-22,
Krtap2-4, Krtcap3, Ky, Lamtor3, Laptm4b, Lbh, Lca5l, Lcat, Lce1a2, Lcn11, Ldb1, Lefty1, Lelp1, Lenep, Lhx6, Liat1, Lingo2, Lipe, Litaf, Llph, Lmntd1, LOC100504323, Lonp2, Lpcat1, Lpo,
Lrp5, Lrrc25, Lrrc42, Lrrc74a, Lrrc8d, Lsm7, Lst1, Ltb4r2, Ltbp2, Lyl1, Lztr1, Maf1, Magec2, Mamstr, Mansc4, Gckr, Map7d1, Mapk12, Marveld3, Mavs, Mc2r, Mcc, Mcm10, Mcm7, Mcu,
Mdh2, Mecp2, Meiob, Meox1, Mesp1, Mex3c, Mgat4e, Mgst3, Mier1, Mill2, Mix23, Mixl1, Mkx, Moxd2, Mpp4, Mpzl2, Mrgprf, Mrpl22, Mrpl34, Mrpl38, Mrpl39, Mrps12, Mrps21, Mrs2, Ms4a20,
Mslnl, Mtch2, Mtdh, Mtfmt, Mthfr, Mtrf1, Muc13, Mucl3, Mup20, Mup6, Mutyh, Mybpc2, Myh2, Myh6, Myl1, Myl2, Myl3, Myo1c, Naca, Nadk, Naip1, Nalf1, Nanos2, Nckap5l, Ndufa8,
Ndufaf4, Ndufaf5, Nectin4, Nelfb, Nfasc, Nfe2l1, Nrf1, Ngef, Nicol1, Nipal3, Nkpd1, Nkx6-2, Nlgn2, Nmral1, Nom1, Nos3, Nova2, Npcd, Nphs1, Nphs2, Nppc, Nqo1, Nr0b1, Nr1h4, Nr4a1, Nsg2,
Nthl1, Nuak1, Nucb2, Nucleolin, Nudcd2, Nudt19, Oas1a, Obp2a, Obp2b, Ogfod3, Olah, Olfm1, Olfml2b, Olfr197, Onecut1, Oog2, Oog3, Or10k2, Or10v1, Or12d14-ps1, Or1ad1, Or2f1b, Or2l13, Or2l13b, Or2r11,
Or2r2, Or2r3, Or2t26, Or2v2, Or4a72, Or4c105, Or4c108, Or51af1, Or51t4, Or5p62, Or5p78, Or5p81, Or6b2b, Or6c203, Or6c204, Or6c2b, Or6x1, Or7g30, Or7g31, Or8b42, Or8b8, Or9g8, Or9k2b, Otub1, Otulin,
Oxct2b, P2ry14, Parp2, Patj, Pcdh19, Pdcd4, Pde1a, Pde3b, Pde4dip, Pdlim2, Pdzrn4, Pebp4, Pepf, Pfkfb3, Pfn3, Pgam1, Pgam2, Pglyrp2, Phactr1, Phb1, Phf23, Phf6, Phrf1, Phyhd1, Piga,
Pigz, Pik3cd, Pik3r6, Pir, Pitx2, Pjvk, Pkhd1, Pkig, Pla2g3, Pla2g5, Plagl1, Plekha1, Plekhs1, Plscr4, Pmm1, Pnck, Pnma8a, Pnma8b, Poli, Polr2d, Pou5f1, Ppl, Ppm1d, Ppm1e, Ppp1r14a,
Ppp1r26, Ppp2ca, Pradc1, Pramel15, Pramel26, Pramel27, Pramel39-ps, Pramel3a, Prdm13, Prdm14, Prex2, Prkcz, Prkra, Prl3d3, Prlhr, Prmt6, Prrc2a, Try4, Prss45, Psg22, Psmc2, Psmd13, Psmd9, Pspn, Ptgdr,
Ptk2, Ptov1, Ptp4a3, Ptprq, Ptrh2, Pus10, Pxk, Pyy, Qrfp, Rab11a, Rab11fip4, Rab17, Rab44, Rbak, Rbm43, Rbm4b, Rbm6, Rbp3, Rbsn, Rdx, Rexo2, Rfx2, Rgma, Rgs14, Rgs3,
Ripor1, Rnf11, Rnf152, Rnf20, Rnf215, Rnf44, Rom1, Rpl36al, Rps19bp1, Rps21, Rps6ka5, Rps8, Rsph14, Rspo4, Rtn1, Rtp3, Rundc3b, Ruvbl1, S100a4, S100a5, S100a8, Sall1, Samd4b, Sars2, Sash3,
Saxo1, Saysd1, Scamp2, Scgb1b30, Scn3b, Sdhaf1, Secisbp2, Selenot, Sema3b, Sema3g, Sema4g, Sema6a, Serbp1, Serpina3b, Serpinb1a, Serpinb9e, Serpinc1, Serpinf1, Set, Setd2, Sh3bgr, Shbg, Shmt2, Shroom4, Sipa1,
Sirt3, Ska3, Skap1, Slc10a3, Slc11a1, Slc16a1, Slc16a13, Slc16a7, Slc22a1, Slc22a5, Slc25a21, Slc27a3, Slc2a2, Slc30a1, Slc30a7, Slc35f1, Slc36a3, Slc38a3, Slc39a11, Slc39a14, Slc41a3, Slc45a4, Slc4a1ap, Rft1, Slc66a1,
Slc6a11, Slc6a14, Slc6a5, Slc7a12, Slc9b1, Smap2, Smim11, Smox, Snapin, Snx2, Snx8, Sod2, Sorbs2, Sowahd, Spata31e3, Spdye4b, Spin1, Spink10, Spink2, Spock1, Spr, Spryd7, Spsb2, Add1, Srsf5,
Ssmem1, Sspo, St6galnac6, St8sia2, St8sia6, Star, Stard7, Stbd1, Steap3, Sting1, Stk32c, Stk36, Stpg1, Stra6, Stx1a, Styxl1, Suds3, Sult2a7, Sun3, Supt7l, Suv39h1, Suv39h2, Sycp1, Syk, Synpo,
Sytl3, Tarm1, Tasp1, Tbc1d2b, Tchh, Tead3, Tecpr1, Telo2, Tent2, Tex2, Tex261, Tex35, Tfap2c, Tfec, Tff2, Tfr2, Tgfb1, Tgif1, Themis, Thnsl1, Tiam2, Timd2, Timm17b, Timm21, Timp4,
Tjp2, Tlcd5, Tlk1, Tmc1, Tmed11, Tmem132a, Tmem132d, Tmem14c, Tmem171, Tmem248, Tmem25, Tmem37, Tmem44, Tmem69, Tmem72, Tmsb10, Tmub1, Tnfrsf13b, Tnip1, Toe1, Tomm22, Tomm5, Top2a, Tppp2, Traf3ip3,
Traf7, Trank1, Trappc12, Trf, Trim28, Trim40, Trim50, Trim69, Triml1, Troap, Trp53inp1, Try10, Tsc2, Tspan15, Tssc4, Tssk6, Tstd3, Ttc3, Tut7, Tvp23b, U2surp, Uba1y, Uba5, Ube2v1, Ubl5,
Ubqln3, Ubxn2a, Uck2, Uevld, Ugt2b1, Ugt8a, Uhrf1, Ulk1, Uqcr11, Usp33, Usp48, Usp9x, Utp11, Utrn, Vcf1, Vim, Vmn1r177, Vmn1r196, Vmn1r203, Vmn2r56, Vmp1, Vnn1, Vps13c, Vrk1, Vsir,
Vstm5, Vta1, Vwa3a, Wdr81, Wfdc13, Whamm, Whrn, Wnt7a, Wsb2, Xab2, Xbp1, Xlr3a, Xlr3b, Xlr3c, Xpot, Yaf2, Yeats2, Ythdf2, Zbtb12, Zc2hc1c, Zc3h12b, Zc3h12d, Zdhhc22, Zfp106, Zfp119b,
Zfp146, Zfp185, Zfp239, Zfp251, Zfp354b, Zfp385a, Zfp459, Zfp57, Zfp703, Zfp709, Zfp764, Zfp787, Zfp954, Zfp958, Zglp1, Zic2, Zkscan2, Zmynd10, Zmynd8
